chemical compound accumulation: increased (phosphatidylinositol 4-phosphate)
Saccharomyces cerevisiae S288C, Saccharomyces Genome Database phenotype annotations

Parent terms: is a chemical compound accumulation: increased

Genes whose perturbation gives this phenotype (1):
- VPS74 (Vps74p): null, classical genetics PMID:22553352
